cel-miR-4815
Caenorhabditis elegans, TargetScan Worm 6.2

Method: predicted from conserved seed matches in 3' UTRs; 8mer sites are usually the strongest, then 7mer-m8 and 7mer-A1

Predicted targets with a conserved site (40):
bus-5, C06G4.4, C07C7.1, ccr-4, clu-1, dhhc-4, dnj-8, F32B5.6, F40H3.1, F56D5.9, F57G12.1, fhip-1, gld-4, gly-6, H01A20.2, hbl-1, htrl-1, hum-6, lam-2, lin-18, lin-41, mnk-1, nhr-66, peb-1, pho-6,
pry-1, R07G3.8, rsbp-1, saeg-2, sel-7, slc-17.7, T14G8.3, T27E4.7, vgln-1, vha-4, W03G11.4, W05B5.1, W05H9.3, xpo-1, Y71F9AL.9
